Organism: Homo sapiens
Source: miEAA, NPInter precursor

microRNAs (1):
- hsa-mir-137

microRNA set: RP11-290L1.2
